# Skin_Micke07_16genes

Organism: Homo sapiens
Source: GeneSigDB
Tissue: Skin
Study organism: Human
Platform: Custom cDNA Array
Source paper: PMID 17273163, Supp1b1

Supplement Table 1b: List of annotated genes down-regulated in at least two of three CAF populations.

Genes (16):
KRT15, GBP1, SOX9, SNHG32, S100A8, MCM5, TSPO, LGALS2, CYBB, EEF2, TFAM, PEBP1, HNRNPA0, KHDRBS1, S100A2, DST
